Organism: Homo sapiens
Source: Harmonizome dataset PFOCR Pathway Figure Associations 2023
Set type: pathway

Genes (8):
APTX FEN1 PARP1 PCNA PNKP POLB SSB XRCC1

Gene list: PMC3074954__F1
ROS have different origins (Pathway Figure Optical Character Recognition, )
Study: PMC3074954
Link: https://pfocr.wikipathways.org/figures/PMC3074954__F1.html
